Organism: Homo sapiens
Source: Rat Genome Database disease ontology annotations
Evidence codes: IAGP association of genotype and phenotype

Genes annotated directly (1):
- HOXB1 (homeobox B1): IAGP from ClinVar; IAGP from OMIM; IAGP from ClinVar PMID:25741868; 1 more

Disease: Hereditary Congenital Facial Paresis 3
Identifier: DOID:9008662
Synonyms: HCFP3
Parent terms: is a Hereditary Congenital Facial Paresis
